# transport

Organism: Homo sapiens
Source: SynGO

Annotated genes (4):
- DPYSL2 (dihydropyrimidinase like 2): PMID 19755421 (intacttissue, cultneuron, confocal, patchclamp, ip, generic, overexpression, antibody)
- MYO5A (myosin VA): PMID 25632160 (cultneuron, confocal, rnai, overexpression)
- NRN1 (neuritin 1): PMID 28475719 (intacttissue, cultneuron, confocal, patchclamp, wb, generic, rnai, antagonist, antibody)
- SLC6A6 (solute carrier family 6 member 6): PMID 12824447 (intacttissue, tmmtransport, knockout)

GO term: SYNGO:transport
